# Phase 4 - resting membrane potential

Organism: Homo sapiens
Source: Harmonizome dataset Reactome Pathways 2024
Set type: pathway
Association: protein-pathway associations from curated pathways
Measurement: association by literature curation

Genes (19):
- KCNJ12 (potassium inwardly rectifying channel subfamily J member 12)
- KCNJ14 (potassium inwardly rectifying channel subfamily J member 14)
- KCNJ2 (potassium inwardly rectifying channel subfamily J member 2)
- KCNJ4 (potassium inwardly rectifying channel subfamily J member 4)
- KCNK1 (potassium two pore domain channel subfamily K member 1)
- KCNK10 (potassium two pore domain channel subfamily K member 10)
- KCNK12 (potassium two pore domain channel subfamily K member 12)
- KCNK13 (potassium two pore domain channel subfamily K member 13)
- KCNK15 (potassium two pore domain channel subfamily K member 15)
- KCNK16 (potassium two pore domain channel subfamily K member 16)
- KCNK17 (potassium two pore domain channel subfamily K member 17)
- KCNK18 (potassium two pore domain channel subfamily K member 18)
- KCNK2 (potassium two pore domain channel subfamily K member 2)
- KCNK3 (potassium two pore domain channel subfamily K member 3)
- KCNK4 (potassium two pore domain channel subfamily K member 4)
- KCNK5 (potassium two pore domain channel subfamily K member 5)
- KCNK6 (potassium two pore domain channel subfamily K member 6)
- KCNK7 (potassium two pore domain channel subfamily K member 7)
- KCNK9 (potassium two pore domain channel subfamily K member 9)

Link: https://reactome.org/PathwayBrowser/#/R-HSA-5576886
